Therapeutic Target Database, patented-recorded target

Drugs by highest clinical status
Patented: PMID28394193-Compound-11 (inhibitor); PMID28394193-Compound-10 (inhibitor); PMID28394193-Compound-14 (inhibitor); PMID28394193-Compound-12 (inhibitor); PMID28394193-Compound-13 (inhibitor)

Function: Catalytic subunit of the PRC2/EED-EZH2 complex, which methylates 'Lys-9' (H3K9me) and 'Lys-27' (H3K27me) of histone H3, leading to transcriptional repression of the affected target gene. Able to mono-, di- and trimethylate 'Lys-27' of histone H3 to form H3K27me1, H3K27me2 and H3K27me3, respectively. Displays a preference for substrates with less methylation, loses activity when progressively more methyl groups are incorporated into H3K27, H3K27me0 > H3K27me1 > H3K27me2. Compared to EZH1-containing complexes, it is more abundant in embryonic stem cells and plays a major role in forming H3K27me3, which is required for embryonic stem cell identity and proper differentiation. The PRC2/EED-EZH2 complex may also serve as a recruiting platform for DNA methyltransferases, thereby linking two epigenetic repression systems. Genes repressed by the PRC2/EED-EZH2 complex include HOXC8, HOXA9, MYT1, CDKN2A and retinoic acid target genes. EZH2 can also methylate non-histone proteins such as the transcription factor GATA4 and the nuclear receptor RORA. Regulates the circadian clock via histone methylation at the promoter of the circadian genes. Essential for the CRY1/2-mediated repression of the transcriptional activation of PER1/2 by the CLOCK-ARNTL/BMAL1 heterodimer; involved in the di and trimethylation of 'Lys-27' of histone H3 on PER1/2 promoters which is necessary for the CRY1/2 proteins to inhibit transcription. Polycomb group (PcG) protein.
EC number: EC 2.1.1.43
Synonyms: Lysine Nmethyltransferase 6 Y641F mutant; Lysine N-methyltransferase 6 Y641F mutant; KMT6 Y641F mutant; Histonelysine Nmethyltransferase EZH2 Y641F mutant; Histone-lysine N-methyltransferase EZH2 Y641F mutant; EZH2 Y641F mutations; ENX1 Y641F mutant; ENX-1 Y641F mutant
Gene: EZH2
Target: EZH2 Y641F mutant (EZH2 Y641F)
